Organism: Homo sapiens
Source: Harmonizome dataset Pathway Commons Protein-Protein Interactions
Set type: interacting protein
Association: protein-protein associations from low-throughput or high-throughput protein-protein interaction data
Measurement: association by data aggregation

Genes (36):
COA1, COA3, COX11, COX14, COX15, COX16, COX4I1, COX5A, COX6C, DNAJB1, ECSIT, MAVS, MRPL40, MRPL46, MRPL48, NDUFAF1, NDUFC2, NRF1, OCIAD2, OMA1, PNKD, RDH13, SFXN1, SFXN4, SLC25A11,
SLC25A12, SLC25A3, SLC25A5, SLC25A6, SMIM20, SURF1, TIMM21, TIMMDC1, TMEM177, TMEM223, TMEM70

Gene list: CMC1
C-x(9)-C motif containing 1.  (NCBI Entrez Gene Database, 152100)
Link: http://www.ncbi.nlm.nih.gov/gene/152100
